post-transcriptional tethering of RNA polymerase II gene DNA at nuclear periphery
Macaca mulatta, Gene Ontology annotations

The chromosome organization process in which the DNA sequence containing a gene transcribed by RNA polymerase II is maintained in a specific location at the nuclear periphery even after transcription has been repressed.

Identifier: GO:0000973
Synonyms: posttranscriptional tethering of RNA polymerase II gene DNA at nuclear periphery
Parent terms: is a transcription-dependent tethering of RNA polymerase II gene DNA at nuclear periphery
Aspect: biological process
Evidence codes: IBA biological aspect of ancestor

Genes annotated directly: involved in, IBA (4):
NUP107, NUP160, NUP98, PCID2
